Organism: Canis lupus familiaris
Source: Gene Ontology annotations
Aspect: biological process
Evidence codes: IBA biological aspect of ancestor; IEA electronic annotation

Genes annotated directly (1):
- RCC2 (regulator of chromosome condensation 2): involved in, IBA; IEA

GO term: chromosome passenger complex localization to kinetochore
A cellular protein complex localization that acts on a chromosome passenger complex; as a result, the complex is transported to, or maintained in, a specific location at the kinetochore. A chromosome passenger complex is a protein complex that contains the BIR-domain-containing protein Survivin, Aurora B kinase, INCENP and Borealin, and coordinates various events based on its location to different structures during the course of mitosis.
Identifier: GO:0072356
Synonyms: chromosomal passenger complex localization to kinetochore; CPC complex localization to kinetochore; CPC localization to kinetochore
Parent terms: is a protein-containing complex localization; is a protein localization to kinetochore
